# SMC3

Organism: Homo sapiens
Source: miEAA, miRTarBase mature

microRNAs (25):
hsa-miR-4668-3p, hsa-miR-615-3p, hsa-let-7c-3p, hsa-miR-27b-5p, hsa-miR-4700-3p, hsa-let-7a-2-3p, hsa-miR-4762-5p, hsa-miR-382-5p, hsa-miR-4680-3p, hsa-miR-193b-3p, hsa-miR-493-5p, hsa-miR-10a-3p, hsa-let-7g-3p, hsa-miR-340-5p, hsa-miR-3613-5p, hsa-miR-520d-5p, hsa-miR-302a-5p, hsa-miR-196a-5p, hsa-miR-3163, hsa-miR-5187-3p, hsa-miR-524-5p, hsa-miR-92a-3p, hsa-miR-7844-5p, hsa-miR-4427, hsa-miR-526b-5p
